Organism: Mus musculus
Source: Mouse Genome Informatics, Mammalian Phenotype annotations of single-gene genotypes

Genes whose perturbation gives this phenotype (1):
- Mrtfb (myocardin related transcription factor B): Mrtfb<Gt(RRJ478)Byg>/Mrtfb<Gt(RRJ478)Byg> PMID:15951419

Phenotype: impaired cardiac neural crest cell differentiation
abnormal or arrest of differentiation or patterning of the cardiac neural crest cells (NCCs), a subpopulation of cranial NCCs originating from the lower hindbrain between the otic placode and third somite; cardiac NCCs have the potential to differentiate into smooth muscle cells of the cardiac outflow tract and its septum, walls of aortic and arch-derived arteries, all of the parasympathetic innervation of the heart, and the connective tissue of the glands in the head and neck region, including the thymus, thyroid and parathyroid glands
Identifier: MP:0012751
Parent terms: is a impaired neural crest cell differentiation; is a abnormal cardiac neural crest cell morphology
